PREB (prolactin regulatory element binding)
Homo sapiens, ChEA3 tissue library, liver

Content: genes co-expressed with the factor in samples of this tissue

Co-expressed genes (300):
SLC5A6, MRPL38, RTKN, CGREF1, UCN, DECR2, SDR39U1, CDK2AP2, MRPS26, TRIM27, FAM174C, HM13, MRPL12, GMPPA, SAC3D1, ANKRD54, SLC35B1, POR, RHBDD2, YIF1A, SCAND1, SPR, MIIP, FNDC4, TMEM150A,
GADD45GIP1, SFXN4, SGTA, SF3B5, POP7, MPV17L2, MRPL4, DXO, SARS2, ASPSCR1, KLHL25, EIF2B4, TMEM161A, RAB5IF, THAP7, VWA1, THAP4, TAF6L, SDHAF1, TMUB1, RP11-178L8.4, MRPL2, AURKAIP1, PAM16, B3GAT3,
MDH2, DPAGT1, IMP4, CDIPT, ATP5F1D, IDH2, ECI1, PDF, LYPLA2, MZT2B, NUDC, GMPPB, RABGGTA, LMAN2, HGH1, PSMC5, UBE2QL1, OXA1L, IDH3B, TUSC2, NCLN, MTG2, SSU72, MRPL11, JAGN1,
EDEM2, LRG1, TPGS1, PYCR3, TRIR, RER1, FASTK, MRPS18B, CLPP, COASY, HACL2, IFRD2, SETD6, DPH2, TOM1, DOHH, OXLD1, TMEM177, TRAP1, MCRIP2, RP11-807E13.3, CDC34, SP5, ZNF691, ECE2,
SLX9, SLC35C1, PLPP1, ITPA, SRM, WDR18, ALG3, UFSP1, ZNF672, FLOT1, TMEM222, TMEM208, TXN2, MTG1, DUS3L, MYDGF, NAT9, NANS, MCAT, TSR3, HMOX2, PIDD1, TRMT61A, TMEM223, KPTN,
C6orf136, PLA2G2A, MRM1, ATIC, FAAP20, PNKP, CIAO2B, PTGES2, POLRMT, NDUFA11, NDUFS8, MRPS18A, NUBP2, PQBP1, ISOC2, EMC9, RPUSD2, PIP4P1, PTRH2, CENPV, COQ4, PAGR1, KEAP1, QTRT1, MRPS5,
ANTKMT, NT5C3B, DDRGK1, GSS, AC110615.1, EARS2, URM1, GNG4, MLX, RSAD1, CCDC107, EDF1, PSMB3, RPS19BP1, ZNHIT1, NDUFV1, CNPY2, ATP6V0B, AUP1, SIGMAR1, RCC1L, ABHD8, STX10, DUS1L, TMEM186,
MLF2, TMEM203, PPAN, SPATA2L, CCDC137, TMEM214, ALG2, CYP21A2, TOLLIP, MALSU1, ZNF668, BCS1L, ABT1, LSM2, RNF5, CREB3L3, HAX1, BANF1, PPP4C, SLC25A11, SRPRB, MRPL34, ZFAND2B, SIVA1, PEX16,
TOP1MT, THEM6, EFNA1, NDUFAF8, ALKBH7, POLE4, FBXW5, B4GAT1, ERI3, NME1, TIMCC, NDUFS6, DEXI, UCKL1, OGFOD3, TMEM259, COQ8A, CBLN1, TRMU, UQCC2, ADCK5, MSRB1, ZNF771, RNF126, HSPE1,
CPTP, MRPL43, TMEM101, GTPBP3, RRP9, MRPS34, ADCK1, CYB561D2, INTS5, HSPBP1, MZT2A, AIFM2, NOTUM, CYC1, PEF1, PRELID1, SLC16A11, TOMM6, TSSC4, APRT, RPP21, AKT1S1, COMTD1, NR2F6, NEU4,
GPS1, NME3, FPGS, ALG1, PSMB5, COA4, CCDC12, NAA10, COMMD5, CAMK1, ADISSP, C1orf122, TIMM13, NDUFAB1, IGFLR1, EMC6, COPE, SLC33A2, COQ8B, MRPL9, MRPL52, PRADC1, JTB, SNRPA, ECSIT,
PGP, STX5, MRPS7, LGR5, SRP19, SYS1, MRPL20, SLX1A, SLC27A4, LSM10, ZNF837, MRPL55, MLST8, FICD, COA3, CATSPERQ, RBCK1, FDX2, CXXC5, YDJC, AGPAT2, SAMD10, CYBC1, CTU2, ERG28
